Organism: Rattus norvegicus
Source: Rat Genome Database disease ontology annotations
Evidence codes: ISO sequence orthology

Genes annotated directly (1):
- Slc45a1 (solute carrier family 45, member 1): ISO from OMIM; ISO from ClinVar PMID:25741868

Disease: INTELLECTUAL DEVELOPMENTAL DISORDER WITH NEUROPSYCHIATRIC FEATURES
An autosomal recessive disorder characterized by moderate intellectual disability, relatively mild seizures, and neuropsychiatric abnormalities, such as anxiety, obsessive-compulsive behavior, and autistic features. (OMIM)
Identifier: DOID:9003344
Synonyms: IDDNPF; SLC45A1-RELATED CONDITION
Parent terms: is a intellectual disability; is a disease of mental health
